Influenza A virus (A/turkey/Minnesota/501/1978(H6N8)): curated Gene Ontology annotations
Source: UniProt-GOA
Evidence codes: ISS sequence or structural similarity

host cell cytoplasm (cellular component, GO:0030430)
- PA (Protein PA-X): located in, ISS

host cell nucleus (cellular component, GO:0042025)
- PA: located in, ISS
